GO term: bis(5'-nucleosyl)-tetraphosphatase activity
Species: Xenopus tropicalis
Database: Gene Ontology annotations
Description: Catalysis of the hydrolysis of P(1),P(4)-bis(5'-nucleosyl)tetraphosphate into two nucleotides.
Identifier: GO:0008796
Parent terms: is a pyrophosphatase activity
Child terms with annotated genes: bis(5'-nucleosyl)-tetraphosphatase (asymmetrical) activity (1)
Aspect: molecular function
Evidence codes: IEA electronic annotation

Genes annotated directly (1):
- nudt2 (nudix hydrolase 2): enables, IEA
